Organism: Drosophila melanogaster
Source: GTRD 18.06
Method: at least one ChIP-seq meta-cluster of the factor in the promoter, -1000 to +100 bp from the transcription start site

Bound genes (948):
aay, Ac13E, Ac78C, Acbp1, ACOX1, Act5C, Ada3, Adck1, Aef1, Afti, alc, Alg3, Alh, alien, Alp12, alphaCOP, amon, AMPdeam, Amun, Ank2, anox, AnxB10, aos, AP-2alpha, aph-1,
app, APP-BP1, apt, Aptx, Arl1, armi, Art3, aru, AsnS, ASPP, AspRS, asRNA:CR42254, asRNA:CR43243, asRNA:CR43257, asRNA:CR44031, asRNA:CR44169, asRNA:CR44429, asRNA:CR44512, asRNA:CR45108, asRNA:CR45270, asRNA:CR45804, asRNA:CR45827, asRNA:CR45868, asRNA:CR45908, asRNA:CR45999,
asRNA:CR46044, Atat, Atet, Atf3, Atg17, Atg18a, Atg2, Atg8a, ATPsynCF6, ATPsynE, barc, bbg, bbx, bcd, Bdp1, BEAF-32, Bem46, ben, betaggt-I, bib, bic, Bicra, bin3, bip1, blot,
blw, bowl, brat, Brf, brk, brm, brwl, Btk, Bulli, bun, bves, by, C1GalTA, cact, cag, CAH3, CAP, capu, car, CBP, Cchl, CCT8, Cdk12, Cds, CenG1A,
CG10077, CG10098, CG10147, CG10165, CG10237, CG10338, CG10343, CG10376, CG10383, CG10413, CG10433, CG10467, CG10527, CG10555, CG10584, CG10602, CG10747, CG1105, CG11089, CG11151, CG11247, CG11267, CG11309, CG11357, CG1142,
CG11723, CG11857, CG11899, CG11964, CG12075, CG1208, CG12093, CG12129, CG12194, CG12206, CG12253, CG12268, CG1227, CG12316, CG12643, CG1275, CG12877, CG12935, CG12942, CG13016, CG13018, CG13082, CG13085, CG13101, CG13339,
CG13384, CG13390, CG13501, CG13531, CG13631, CG13887, CG13896, CG13901, CG13919, CG13921, CG13933, CG1407, CG14079, CG14100, CG14352, CG14434, CG14757, CG14968, CG15019, CG15111, CG15118, CG15141, CG15172, CG15628, CG15717,
CG15771, CG15784, CG15861, CG1602, CG1607, CG1635, CG1640, CG1662, CG16721, CG17075, CG17121, CG17260, CG17271, CG17294, CG17574, CG17726, CG17778, CG17834, CG1785, CG17896, CG1792, CG17977, CG17982, CG18128, CG18135,
CG1827, CG18428, CG18476, CG18549, CG18622, CG18661, CG1888, CG1907, CG1943, CG1965, CG2004, CG2200, CG2246, CG2258, CG2608, CG2698, CG2811, CG2816, CG2865, CG2924, CG2930, CG2993, CG3009, CG3032, CG30349,
CG3104, CG31145, CG31381, CG31635, CG3165, CG31789, CG31807, CG31808, CG32022, CG32100, CG32115, CG32176, CG32243, CG32512, CG32767, CG33116, CG33229, CG33946, CG34056, CG34126, CG34310, CG3434, CG3437, CG34417, CG3552,
CG3587, CG3638, CG3744, CG3770, CG3842, CG3857, CG4199, CG42240, CG42260, CG42307, CG42353, CG4239, CG42524, CG42637, CG42671, CG42694, CG4297, CG43102, CG43345, CG43346, CG4338, CG43658, CG43736, CG43783, CG44286,
CG44838, CG4496, CG4497, CG45064, CG45065, CG45544, CG4572, CG4586, CG4593, CG4658, CG4686, CG4743, CG4860, CG4914, CG5098, CG5131, CG5180, CG5355, CG5541, CG5554, CG5611, CG5757, CG5758, CG5815, CG5846,
CG5910, CG5953, CG6044, CG6178, CG6204, CG6330, CG6511, CG6550, CG6565, CG6770, CG6805, CG7029, CG7071, CG7099, CG7183, CG7220, CG7330, CG7369, CG7379, CG7394, CG7536, CG7627, CG7632, CG7639, CG7668,
CG7694, CG7720, CG7737, CG7789, CG7841, CG7943, CG7950, CG7988, CG8034, CG8036, CG8067, CG8079, CG8142, CG8188, CG8202, CG8306, CG8320, CG8353, CG8360, CG8372, CG8419, CG8420, CG8531, CG8788, CG8814,
CG8841, CG8892, CG9004, CG9008, CG9147, CG9399, CG9471, CG9522, CG9641, CG9775, CG9801, CG9815, CG9849, CG9921, CG9948, CG9992, chas, chb, Chchd2, Chd1, chif, CHMP2B, chn, Chro, Cht7,
Ciao1, cic, ckn, cm, CNBP, cnc, Cnep1r2, Cnx99A, conv, Coq4, Coq7, coro, Cp190, CR15345, CROT, Ctf4, cue, Cul5, Cyp6v1, Cyt-b5, Daao1, Dad1, DCP2, Deaf1, deltaCOP,
Dg, Dhps, Dic1, Dlc90F, dmGlut, DnaJ-H, DNaseII, dnc, Doa, Dp, Dp1, DPCoAC, Dpit47, Drat, drn, ds, Dsp1, Dtwd2, DUBAI, Duox, Dus2, E(spl)m2-BFM, E(spl)m3-HLH, E(spl)m7-HLH, E(spl)mdelta-HLH,
E(z), E23, ebi, egl, eIF2Bbeta, eIF4EHP, eIF5B, Eip75B, elav, elm, Elp5, Elp6, Elys, Eno, Enoph, Ent2, Eogt, Ercc1, ERR, Etfb, ex, Exn, FBgn0003328, FBgn0028336, FBgn0033356,
FBgn0036999, FBgn0050497, FBgn0053199, FBgn0086031, FBgn0086080, FBgn0259700, FBgn0264816, FBgn0265180, FBgn0265191, FBgn0266441, FBgn0266452, FBgn0266526, Fbw5, Fbxl4, Fem-1, Fer1HCH, Fer2LCH, Fhos, Fibp, Fim, Fkbp14, fl(2)d, fliI, for, fray,
frc, fs(1)h, Fsn, FucTB, Fur1, fw, fws, Gapdh2, garz, gb, Gbs-70E, gce, Gcn5, GCS2beta, Gfat2, gish, Gmppa, GNBP3, Gorab, Gpat4, Gprk2, grh, Grip84, GrlHz, gro,
grp, GstE13, GstT4, gw, Gyc76C, Hat1, Helz, Hem, HemK2, Herc4, Herp, Hers, Hex-A, Hexo2, hid, HmgD, Hmt4-20, Hnf4, Hpf1, Hph, HPS1, Hrd3, Hs2st, Hsc70-4, Hsc70-5,
Hsp27, Ice1, Icmt, idc, Ide, Idh3g, Ids, Ifrd1, IleRS, imd, Ing5, Ino80, IntS11, IntS6, Inx2, Ir94h, Irbp18, Ire1, ITP, jar, jigr1, JMJD6, Jwa, Kal1, Kap-alpha3,
Karl, Keap1, Klp31E, Kmn2, l(1)G0196, l(1)G0320, l(2)gd1, l(3)04053, l(3)05822, l(3)72Dn, l(3)L1231, l(3)neo38, lama, Lamtor3, larp, Ldh, lig, lin-52, Lk6, Lkb1, lncRNA:CR31044, lncRNA:CR32636, lncRNA:CR34335, lncRNA:CR42657, lncRNA:CR42794,
lncRNA:CR42862, lncRNA:CR43144, lncRNA:CR43287, lncRNA:CR43301, lncRNA:CR43399, lncRNA:CR43493, lncRNA:CR43644, lncRNA:CR43650, lncRNA:CR43700, lncRNA:CR43704, lncRNA:CR43837, lncRNA:CR43963, lncRNA:CR44091, lncRNA:CR44149, lncRNA:CR44209, lncRNA:CR44222, lncRNA:CR44331, lncRNA:CR44339, lncRNA:CR44366, lncRNA:CR44503, lncRNA:CR44589, lncRNA:CR44605, lncRNA:CR44619, lncRNA:CR44635, lncRNA:CR44636,
lncRNA:CR44723, lncRNA:CR44742, lncRNA:CR44760, lncRNA:CR44810, lncRNA:CR44867, lncRNA:CR44895, lncRNA:CR44971, lncRNA:CR45168, lncRNA:CR45234, lncRNA:CR45478, lncRNA:CR45480, lncRNA:CR45568, lncRNA:CR45643, lncRNA:CR45650, lncRNA:CR45668, lncRNA:CR45754, lncRNA:CR45808, lncRNA:CR45906, loj, lola, Lon, Lpin, LRP1, M1BP, mAcon1,
Mad, magu, Mal-A5, mam, mbc, Mcad, Mcm2, Mec2, MED15, MED27, MED30, MED31, Mer, MFS10, MFS18, mgl, Mgstl, MICAL-like, mir-2496, mir-275, mir-305, Miro, Mkk4, Mkp3, mlt,
Mnat9, Mob2, Moca-cyp, moody, Mppe, mrj, Mrm2, mRpL20, mRpL23, mRpL24, mRpL34, mRpL41, mRpS10, mRpS23, mrt, mrva, msi, msn, Msp300, Msr-110, Mtap, mthl1, mthl5, Mtl, mus312,
Muted, Myo95E, MYPT-75D, Nadk1a, Naxd, ND-42, ND-ASHI, ND-MWFE, ND-SGDH, nebu, nej, ninaG, NiPp1, NK7.1, nkd, Nmda1, Ns2, Nuak, numb, Nup37, Nup98-96, Oatp30B, orb2, org-1, orion,
osp, out, p38a, p38b, P5CDh1, Pal1, PAN3, papi, par-6, pasi1, Patsas, Pax, pdgy, Pdp, Pdrg1, pds5, peng, Pex11ab, Pex14, Pex16, Pgm1, ph-d, ph-p, phr6-4, pico,
Piezo, PIG-F, PIG-G, PIG-K, PIG-Q, pigs, piwi, PlexA, PNPase, pnut, pod1, PolD2, Polr2H, Polr2J, Polr3E, pont, POSH, Poxm, prage, pre-mod(mdg4)-AB, pre-mod(mdg4)-AD, pre-mod(mdg4)-AE, pre-mod(mdg4)-C, pre-mod(mdg4)-E, pre-mod(mdg4)-U,
pre-mod(mdg4)-V, pre-mod(mdg4)-W, pre-mod(mdg4)-X, pre-mod(mdg4)-Y, prtp, Psa, Ptpmeg2, PTPMT1, px, Pyroxd1, pyx, qsm, r2d2, Rab39, Rab3GAP1, Rab5, RabGGTa, Ranbp21, RanGAP, RapGAP1, rdgC, rdog, rdx, Reck, ReepA,
Reg-5, regucalcin, Reph, Reps, REPTOR, Rev1, rgn, RhoBTB, RhoGAP16F, RhoGAP68F, RluA-1, Rnp4F, row, RPA1, RpL17, RpL23, RpL32, RpL8, Rpn5, Rpp14a, RpS10b, RpS19b, RpS20, RpS21, RpS27,
RpS28b, RpS5a, Rrp40, Rsbp15, rt, Rtca, Rtel1, Rtnl1, rumi, SAK, Samuel, Sarm, scaRNA:MeU5-C46, scat, scny, SCOT, Sdb, sdk, sds22, senju, SerRS, Sesn, Setd3, Sf3b6, sgg,
sgll, Shc, shep, Sirt1, Sirt6, Sk2, SkpA, SLC5A11, SLIRP1, SLIRP2, sloth1, sloth2, slv, slx1, sm, SMC2, SMC6, Smg5, Smyd3, Snap29, Snapin, SNF4Agamma, snoRNA:Me18S-G1358a, snoRNA:Psi18S-1295, snoRNA:Psi18S-1347a,
snoRNA:Psi28S-1232, snoRNA:Psi28S-2562, sNPF, SNRPG, Snx21, sol, Son, Sox102F, Sox14, spas, spi, spn-A, Spn27A, Spred, spri, Sptr, Sptz, sqh, Sqor, Src64B, Srp72, Ssl1, SsRbeta, stg, sti,
Stt3A, sturkopf, sut1, swa, Syp, Syx4, Taf4, tamo, Tango2, tank, TBC1d7, Tbcd, Tcs5, Tdrd3, tefu, ThrRS, Tina-1, Tlk, Tmem18, tmod, Tmx3, Tnpo, Tnpo-SR, Tob, Tom7,
Top1, tou, TP53INP, TppII, tral, TRAM, Treh, trem, Trmt6, tRNA:Gln-TTG-2-1, tRNA:Leu-CAA-2-2, tRNA:Met-CAT-1-2, tRNA:Tyr-GTA-1-7, tRNA:Tyr-GTA-1-8, tRNA:Val-TAC-1-1, Trp1, Try29F, Tsp42El, tth, tty, tutl, twz, U2af50, Uba2, UbcE2M,
Ucp4A, Ugalt, Usp12-46, Usp30, ver, vers, Vha100-2, Vinc, vir, Vps33B, Wdr24, Wdr37, whd, Xe7, yin, yki, Ype, Z600, zf30C, Zfrp8, Zn72D, ZnT63C, ZnT77C

Factor: Sox15 (Sox box protein 15)
